# PD084018

Organism: Homo sapiens
Source: Probes & Drugs

Targets (4):
- CTSB (cathepsin B): biochemical pActivity 5.44; cellular pActivity 5.54
- CTSK (cathepsin K): biochemical pActivity 8.64
- CTSL (cathepsin L): biochemical pActivity 4.38
- CTSS (cathepsin S): biochemical pActivity 4.73; cellular pActivity 5.17
